Organism: Homo sapiens
Source: miEAA, miRPathDB GO Cellular component mature

microRNAs (1):
hsa-miR-615-3p

microRNA set: U2 snRNP
